Organism: Homo sapiens
Source: miEAA, miRTarBase mature

microRNAs (1):
hsa-miR-335-5p

microRNA set: LCK
